# reasonably

Organism: Homo sapiens
Source: Harmonizome dataset GeneRIF Biological Term Annotations
Set type: biological term
Association: gene-biological term associations from literature-supported statements describing functions of genes
Measurement: association by literature curation

Genes (8):
- CD40LG (CD40 ligand)
- AMH (anti-Mullerian hormone)
- ICOS (inducible T cell costimulator)
- MUC2 (mucin 2, oligomeric mucus/gel-forming)
- HBA1 (hemoglobin subunit alpha 1)
- ESR2 (estrogen receptor 2)
- PTGS2 (prostaglandin-endoperoxide synthase 2)
- ESR1 (estrogen receptor 1)
